Gene set: PMC5559174 F14
Species: Homo sapiens
Database: Enrichr library PFOCR Pathways 2023
Study: PMC5559174
Set type: genes read from a pathway figure of a published paper
Resource: https://pfocr.wikipathways.org/

Genes (9):
CBS, CLOCK, ELF2, IGF1, IL6, MTOR, RHEB, RHO, SIRT1
